# tremor, hereditary essential, 5

Organism: Homo sapiens
Source: GenCC gene-disease validity submissions

Genes (1):
- TENM4 (teneurin transmembrane protein 4): limited (autosomal dominant, Ambry Genetics); strong (autosomal dominant, Labcorp Genetics (formerly Invitae)) PMID:22915103 PMID:26188006; moderate (autosomal dominant, Laboratory for Molecular Medicine)

Identifier: MONDO:0014756
